GO term: protein polyglutamylation
Species: Bos taurus
Database: Gene Ontology annotations
Description: The addition of one or more alpha-linked glutamyl units to the gamma carboxyl group of peptidyl-glutamic acid.
Identifier: GO:0018095
Parent terms: is a peptidyl-glutamic acid modification
Aspect: biological process
Evidence codes: ISS sequence or structural similarity

Genes annotated directly (2):
- CEP41 (centrosomal protein 41): involved in, ISS
- CFAP20 (cilia and flagella associated protein 20): involved in, ISS
